Organism: Homo sapiens
Source: miEAA, GO Annotations indirect mature

microRNAs (1):
- hsa-miR-18a-5p

microRNA set: regulation of B cell antigen processing and presentation (GO:0002622)
